Set: PMC9941348-fnmol-16-1112253.nxml--ATF4-dimerisation Partner ATF4
Species: Homo sapiens
Database: Enrichr library Rummagene transcription factors
Study: PMC9941348
Set type: gene sets mined from supplementary tables of open-access papers
Resource: https://rummagene.com/

Genes (12):
ATF3, ATF4, CEBPA, CEBPB, CEBPE, CEBPG, CREBZF, FOS, JUN, JUNB, MAF, NFE2L1
